abolished protein localization to iMTOC
Schizosaccharomyces pombe, PomBase single-locus phenotype annotations

A cell phenotype observed in the vegetative growth phase of the life cycle in which the localization of a protein to the interphase microtubule organizing center does not occur.

Identifier: FYPO:0005701
Synonyms: abolished protein localisation to iMTOC; abolished protein localization to iMTOC during vegetative growth; abolished protein localization to interphase microtubule organizing center; protein localization to iMTOC abolished
Parent terms: is a abolished protein localization to microtubule cytoskeleton during vegetative growth; is a abnormal protein localization to microtubule organizing center

Genes whose perturbation gives this phenotype (1):
- mto1 (gamma tubulin complex linker Mto1): mto1-9A1 (amino_acid_mutation, Not assayed or wild type, microscopy) PMID:19001497; mto1-9A2 (amino_acid_mutation, Not assayed or wild type, microscopy) PMID:19001497
